Organism: Drosophila melanogaster
Source: Gene Ontology annotations
Aspect: molecular function
Evidence codes: IEA electronic annotation

Genes annotated directly (3):
- mal (maroon-like): enables, IEA
- shop (shopper): enables, IEA
- Marc (Mitochondrial amidoxime reducing component): enables, IEA

GO term: molybdenum ion binding
Binding to a molybdenum ion (Mo).
Identifier: GO:0030151
Synonyms: Mo ion binding; molybdenum binding
Parent terms: is a transition metal ion binding
